Organism: Homo sapiens
Source: ChEA3, GTEx co-expression library
Content: the 300 genes whose expression follows the factor's most closely across GTEx samples

Co-expressed genes (300):
NR2E1, OSTM1-AS1, SFXN5, CTNNA2, GABRA2, NCAN, FAM171B, FOXG1, HHIPL1, STOX1, CTNND2, SLC1A2, CSPG5, FXYD7, MLC1, SLC39A12, PALM, MT3, RLBP1, ACBD7, SLC25A18, BCAN, HSD11B1L, LINC02123, BRINP2,
TTYH1, BAALC, ARNT2, ADGRB1, ASPNAT, SLC1A3, RANBP3L, RGS20, HEPACAM, OLFM2, NTRK2, DDAH1, RASL10A, LINC01785, SNPH, MCF2L2, ELFN2, SCG3, MAP3K10, GPR37L1, NPAS3, AIFM3, NRG3, SOX2, PSD2,
KIF5A, CHST10, KCNN1, RNF208, GAREM2, GABRG1, FAM107A, PTPRZ1, SMIM45, SLC6A1, CHST1, GPC5, NWD1, JPH3, PANTR1, ADGRB2, LINC01114, LINC00499, DEAF1, KCNH3, CABLES1, CA11, CAMK2N1, NDP, DPF1,
NCS1, ARHGEF26-AS1, MIR9-2HG, ENHO, CASKIN1, MGAT5B, ETNPPL, MIR9-1HG, RAPGEF4, SLCO1C1, ADCYAP1R1, SNX32, TSPAN7, DCLK2, KCNK4, CACNG3, GRM3, CDH20, ASTN1, C1QL2, DLGAP3, CRB1, LGI1, SEPTIN5, CDH4,
CACNG7, NLGN3, FMN2, CST3, MED29, PHACTR3, POU3F2, TMEM132A, GNAO1, CRB2, KBTBD11, B3GAT1, ATP1A2, POU3F3, ABHD8, NSMF, GLUD1, BRSK1, ABR, CPE, NIM1K, PPP2R2C, ATP1B2, OBI1-AS1, IL17D,
SERP2, RIMS4, PSD, LRRC3B, PPP2R2B, CAMK2A, RORB, AQP4, OLFM1, STK32C, CDIP1, LRRC4B, COPS9, LSAMP, FAM181B, NANOS3, SLC18B1, GPR143, KCNAB2, RUNDC3A, PACSIN1, CPNE6, SEPTIN3, SLC25A23, TP53BP2,
MAPK10, BRD3OS, LANCL2, ITPK1, LMTK3, CADM2, ITPKA, CTXN1, WSB2, MMP17, TSPOAP1, LINGO1, METRN, GPM6A, TMEM132B, FAM168A, ARHGEF4, KIF1A, SNN, ADCY2, CHN1, LINC01998, AMZ1, GRIA3, STON2,
NRSN2, KCNIP1, NKAIN3, DGKZ, NTSR2, POLR3H, ARF3, WASF3, SALL3, BTBD2, FEZF2, FBXL16, SNTG1, BTBD9, ALDOC, SLITRK2, DLG4, PDZD4, APC2, APC, PCDH9, FBXO2, DLL3, BRINP1, MMD2,
LINC02282, PTN, ALDH7A1, DLG2, GDF1, PLPPR5, PON2, TFPT, MRO, CSTPP1, SHISA7, PLPPR3, STMN3, ENTREP2, CCDC106, ERI3, KCNF1, PCYT1B, SCD5, LZTS1, NR4A2, KCNJ10, WNT7A, CSAG1, IDS,
DSCAM, C2orf80, ERBB4, FBXO41, GPM6B, NKAIN4, NRCAM, TUBB2B, MAP1A, ALDH6A1, SEMA6B, SLC35F1, NGRN, WDFY3-AS2, TNR, CDK5, PHLPP1, ALDH5A1, CEND1, KIAA0930, SIRPA, DPP10, BAIAP2-DT, FAM81A, VXN,
OMG, OPHN1, NCAM2, GPRC5B, FOXRED2, CIT, PCDHGC3, GNB1, KIAA0319, ITM2C, MTSS2, VAC14-AS1, GABBR1, AGAP3, ADORA1, NDRG2, FAIM2, PPP1R9B, ANKRD24, CABP1, LINC01122, YWHAE, NRGN, ADGRA1, DIPK1C,
DLGAP2, PLEKHM2, LIN28B-AS1, FKBP1B, CCK, TTBK1, ACSL6, SMOX, THRA, CHRM1, TMOD2, C2CD4C, MORN4, LRP3, KIF5C, CPLX1, LIX1, GRID1, RAB6B, PTPRA, ELOVL2, KCNJ4, ASB3, FDX2, KCNQ3

Transcription factor: LHX2 (LIM homeobox 2)
